Organism: Drosophila melanogaster
Source: FlyEnrichr library GO Biological Process GeneRIF
Set type: genes linked to the term through PubMed papers that mention both

Genes (12):
FMRFa Stim Pdfr FMRFaR fz2 Orai Itpr Aps Gbp1 MCU MsR2 192347

Set: myo-inositol transport (GO:0015798)
